Microspherophakia
Homo sapiens, Rat Genome Database disease ontology annotations

Identifier: DOID:9001251
Parent terms: is a corneal disease; is a glaucoma; is a Ectopia Lentis
Child terms with annotated genes: Microspherophakia and/or Megalocornea, with Ectopia Lentis and with or without Secondary Glaucoma (1)
Evidence codes: IAGP association of genotype and phenotype

Genes annotated directly (3):
- ADAMTS17 (ADAM metallopeptidase with thrombospondin type 1 motif 17): IAGP from ClinVar PMID:25741868
- FBN1 (fibrillin 1): IAGP from ClinVar PMID:10647894
- LTBP2 (latent transforming growth factor beta binding protein 2): IAGP from ClinVar; IAGP PMID:20617341; IAGP from ClinVar PMID:25741868
